Organism: Homo sapiens
Source: ChEA3 tissue library, other lower GI
Content: genes co-expressed with the factor in samples of this tissue

Co-expressed genes (300):
TRIM72, YIPF4, TSLIG3C, C15orf40, ZNF383, RASGRP3, CHST12, GIGYF2, EFCAB11, PGBD4, CARD14, SLC35E3, SNX22, DYNC2I1, CACNA1A, RASEF, CICP27, DLEC1, KNOP1, CFAP251, ZRSR2, RP11-353N4.5, DAND5, RP11-566K19.12, DFFA,
GDPGP1, DNAAF1, HSPA4L, DUSP28, TMEM191C, GPS2, UPF2, ZNF688, TMEM192, POLR2J3, F2RL3, ZBTB8B, CA5A, WDR70, POLR1G, ZMYND8, ORC6, LARP1B, TMEM231, NEK5, MTO1, TRAPPC2, SPN, ANKRD18A, SYAP1,
MTDH, SCAND2P, NSRP1, MAGI1, LRRC74B, HINFP, ZDHHC24, MCF2L2, RPL7L1, CATIP, TMEM161B, TRIM73, SLC27A5, GEMIN6, HMGB1P5, GPAA1P2, CMTM7, CEP104, RIPPLY3, MPHOSPH8, GATD1, BBOF1, LRTOMT, WDR31, NMNAT1,
AC073065.3, METTL21A, VPS53, SMARCA4, CMB9-22P13.1, CD200, ZNF791, NKAP, SCIMP, AC110926.4, CHST6, ZNF556, RP11-451G4.2, KIF6, PRRG3, GNPTG, NEK8, PHKG1, HEBP2, ZNF774, APOBEC3A, SRGAP1, DESI1, DENND6B, RP11-506B6.7,
ABHD11, CTRC, DYNC1I2, AHI1, NRDE2, TMEM156, CTC-479C5.12, EIF5B, GPAA1P1, ANKRD20A1, MEMO1, ZNF382, SH2D3A, CFAP221, RP11-124D2.7, RSRC1, ECI1, ERICH1, NUGGC, CTD-2521M24.4, ZNF385C, RBM22P2, LTBR, FHAD1, CCDC13,
FAM133B, RSKR, SYTL1, KCNK6, CRX, NUBPL, MMP24OS, IQANK1, DNAAF4, PHACTR4, TMEM213, RPL32P3, NBPF9, TANGO2, CFHR1, ZNF7, GBP1P1, CWF19L2, SYNE4, ARSD, RRN3P3, DNAJB13, DDX27, SPRYD4, HRK,
HNRNPM, ANKRD30B, SLC50A1, PKD2L2, RP11-1223D19.1, WHAMM, TBCCD1, TRAPPC5, OPA3, ANKRD11, SFSWAP, PTMA, GTF2IRD2, L3MBTL2, MRLN, NEIL1, SENP8, ZNF396, CAPS, ZNF554, RAD51D, PI4KB, KCNJ5, BRD3, GARRE1,
SLC25A45, PIDD1, HSPBP1, MORN3, ZNF835, RSBN1L, RP11-680E19.1, NMT1, SELENOS, TMEM190, RSPH3, MOCS3, RP11-392E22.9, RP11-229P13.2, ZNF26, PEX26, PNPT1, PLIN5, GADD45GIP1, COX20, FRMPD2, BEST1, IKZF3, RP11-10O17.1, DDX46,
DOCK8-AS1, RP11-331G2.6, GFOD2, RNFT2, CCDC24, RP11-252A24.2, EMX2, AC005176.2, MNAT1, MMACHC, ZNF844, TBX6, EIF4E2, MGC2752, TMEM105, PROSER3, CETN2, TLCD2, SYF2, POLR1C, RP11-467J12.4, GPR12, LRRFIP1, ZC3H13, MTRNR2L4,
ARHGAP8, NDUFV3, CNR2, FAM221A, TRIM41, STPG1, PRXL2C, CIMIP5, SSTR2, LRRD1, SNRNP35, RNPC3, FBXL18, MITD1, ATP5ME, DMAC2L, TTC16, BORCS8, EXPH5, C5AR2, HOXB7, CWC25, CFAP276, NPIPB3, RP5-1187M17.10,
CDK11A, PHACTR1, PPFIA1, C2orf92, SIRT5, ERCC4, RP4-701O16.5, E4F1, MICA, HMGN2P46, VMAC, TMA7, ARID3B, ZCCHC17, ZPR1, CCR4, MRPL41, CYP17A1, PRR34, CFAP157, SLC35E1, KIR3DX1, ING5, IFT54, NUDT17,
SVIP, ADGRD2, TPPP3, MRI1, FRMPD1, NHERF2, MRNIP, RP11-570L14.1, EFCAB12, PDP2, AC069542.1, LDLRAD2, ZNF101, XPNPEP3, AK9, SGO2, ARHGEF35, CABP4, BNIPL, RDH13, ZBTB8A, ATP6V0D2, PAAF1, SCLY, RAD9A

Transcription factor: NANOG (Nanog homeobox)
